# heterocyclic compound binding

Organism: Mus musculus
Source: Gene Ontology annotations
Aspect: molecular function
Further genes annotated only to more specific terms: 1929
Evidence codes: IEA electronic annotation; ISO sequence orthology

Binding to heterocyclic compound.

Genes annotated directly (10):
- Aprt (adenine phosphoribosyl transferase): enables, IEA
- Atp4b (ATPase, H+/K+ exchanging, beta polypeptide): contributes to, ISO; IEA
- Chrna2 (cholinergic receptor nicotinic alpha 2 subunit): contributes to, ISO | enables, ISO; IEA
- Chrna4 (cholinergic receptor, nicotinic, alpha polypeptide 4): contributes to, ISO | enables, ISO
- Chrna6 (cholinergic receptor, nicotinic, alpha polypeptide 6): contributes to, ISO
- Chrnb2 (cholinergic receptor nicotinic beta 2 subunit): contributes to, ISO | enables, ISO
- Chrnb3 (cholinergic receptor, nicotinic, beta polypeptide 3): contributes to, ISO; IEA
- Chrnb4 (cholinergic receptor, nicotinic, beta polypeptide 4): contributes to, ISO | enables, ISO
- Fnta (farnesyltransferase, CAAX box, alpha): contributes to, ISO
- Grik1 (glutamate receptor, ionotropic, kainate 1): contributes to, ISO

Genes annotated directly: enables, ISO; IEA (4):
Cyp4b1, Nme2, Rara, Slc6a3

Genes annotated directly: enables, ISO (21):
Eef1a1 Gabra6 Npc1l1 Abcc9 Fabp1 Chrna3 Htr1b Esr2 Tyms Pggt1b Nampt Drd4 Grin2b Rarb Ace Slc18a2 Hrh3 Drd1 Hsp90ab1 Pde4d Hrh2

Identifier: GO:1901363
Parent terms: is a small molecule binding
Child terms with annotated genes: nucleotide binding (1802); nucleoside binding (12); nucleobase binding (6); folic acid binding (13); vitamin E binding (3); biotin binding (4); cocaine binding (2); thiamine binding (1); thiamine pyrophosphate binding (8); lipoic acid binding (1); L-ascorbic acid binding (17); cobalamin binding (6); serotonin binding (11); histamine binding (1); dihydrofolic acid binding (1); vitamin B6 binding (55); ADP-D-ribose binding (3); coenzyme A binding (6); acyl-CoA binding (24); leptomycin B binding (1); riboflavin binding (1); enterobactin binding (2)
